microRNA set: Vopp1
Species: Mus musculus
Database: miEAA, miRTarBase mature

microRNAs (5):
- mmu-miR-136-5p
- mmu-miR-223-3p
- mmu-miR-30e-5p
- mmu-miR-340-5p
- mmu-miR-425-5p
